Organism: Homo sapiens
Source: Human Phenotype Ontology gene annotations

Genes with this phenotype in their diseases (2):
- ANO1 (anoctamin 1): intestinal dysmotility syndrome (OMIM:620045, 1/2)
- CLMP (CXADR like cell adhesion molecule): congenital short bowel syndrome, autosomal recessive (OMIM:615237)

Phenotype: Decreased intestinal transit time
A reduction in the length of time required for food to pass through the intestines.
Identifier: HP:0030897
Parent terms: is a Abnormal gastrointestinal transit time
